# GO0051443 positive regulation of ubiquitin protein ligase activity

Organism: Mus musculus
Source: miEAA, miRWalk GO mature

microRNAs (8):
mmu-miR-149-5p, mmu-let-7b-5p, mmu-miR-301b-3p, mmu-miR-7b-5p, mmu-miR-19b-3p, mmu-miR-181a-5p, mmu-miR-15a-5p, mmu-miR-200b-3p
